# RBBP7 (RB binding protein 7, chromatin remodeling factor)

Organism: Homo sapiens
Source: RegNetwork

Targets (20):
APPL1 APPL2 BRCA1 BRMS1 BRMS1L CDH1 CYTOR DHX30 HDAC1 HDAC2 ING1 MBD3 MTA2 NR2E3 RB1 RBBP4 RBP1 SAP30 SIN3A SUV39H1
